Organism: Homo sapiens
Source: Enrichr library Rare Diseases AutoRIF ARCHS4 Predictions
Set type: genes associated with a disease
Resource: https://amp.pharm.mssm.edu/geneshot/

Genes (200):
PFKFB3 SBNO2 SLC43A2 EHD1 MAP3K11 EMILIN2 APH1A PIK3R5 CEBPB TNFAIP2 MAN2B1 NADK TCIRG1 ITGAX NUCB1 KLF16 UNC93B1 STAT6 SQOR CCR1 ENG ADAM8 USF2 NFKB2 TSPAN4
PPARD GRK2 FERMT3 PLEKHO2 CCR5 RAB7B CLCN7 RHOG FTL SECTM1 SIRPA TPP1 CAPG FOSL2 ANXA11 C1QC OSCAR PILRA CD4 AP5B1 ISY1-RAB43 ZYX TOM1 GAA IL17RA
LRP1 ZC3H12A RAPGEF1 TMEM259 RNH1 EHBP1L1 FURIN IGF2R SLC38A10 CAPZB THEMIS2 STX11 ABCD1 ARHGAP27 CTSA RXRA FAM20C CSK MGAT1 LAMP1 MMP14 GNB2 RPS6KA1 ZDHHC5 GRN
GRINA CHMP4B GAK ZNF710 CTSS IL13RA1 TGOLN2 TLN1 LGALS9 FCGRT ARRB2 SEPTIN9 NAGLU CYTH4 HK3 AMPD3 FBRS HEXB SH3BP1 TLR2 PLXND1 PNPLA6 IFNGR2 DNM2 TPCN1
TMBIM1 PLEKHO1 ICAM1 TGFB1 LASP1 RIN3 TMEM127 SLC15A3 PPP1R18 TNFRSF1B CTSD PSAP TYROBP ZNF865 GPR84 ARAP1 IFI30 MOB3C FGR RELB CHPF2 PRKCD ARSA TRIM25 CYBA
STXBP2 CREG1 RNF19B SPHK1 PPM1M TFE3 CTSB LRP10 METRNL SIGLEC1 PLAUR STAB1 C3AR1 TICAM1 HLA-A EFHD2 LILRB3 CD14 CTSZ CD163 CSF1R SRC HCK GNAI2 SPI1
SLC16A3 LAPTM5 CXCL16 NPL IKBKG LILRB4 TYK2 VASP ACP5 C1QA ELF4 RAB35 SIGLEC9 TNFRSF1A CTDSP1 PLEKHM2 TNFRSF14 ARHGEF2 TBC1D2B GMIP ARHGEF11 PPP1R12C FMNL1 ELL TNIP1
WDR81 APOBR NINJ1 CHST15 MAPKAPK2 WDR1 C5AR1 TYMP NCF2 LITAF LILRB2 PARP10 EML3 RAB5C MVP TNS3 AP5Z1 MYO9B OGFR PACSIN2 BCL3 MAP2K3 SDF4 CD68 STK40

Set: Pycnodysostosis
